Organism: Homo sapiens
Source: Harmonizome dataset COMPARTMENTS Text-mining Protein Localization Evidence Scores
Set type: cellular component
Association: protein-cellular component associations from automated text-mining of biomedical literature
Measurement: association by text-mining

Genes (96):
- GNL1 (G protein nucleolar 1)
- DNAH8 (dynein axonemal heavy chain 8)
- GNL2 (G protein nucleolar 2)
- CCDC34 (coiled-coil domain containing 34)
- ALPG (alkaline phosphatase, germ cell)
- MST1R (macrophage stimulating 1 receptor)
- ALPP (alkaline phosphatase, placental)
- ALPL (alkaline phosphatase, biomineralization associated)
- AQP7 (aquaporin 7)
- SLC27A5 (solute carrier family 27 member 5)
- PTH (parathyroid hormone)
- FN1 (fibronectin 1)
- COL7A1 (collagen type VII alpha 1 chain)
- VCL (vinculin)
- ATP2B1 (ATPase plasma membrane Ca2+ transporting 1)
- SLC2A1 (solute carrier family 2 member 1)
- INS (insulin)
- SLC38A1 (solute carrier family 38 member 1)
- PTHLH (parathyroid hormone like hormone)
- FLOT2 (flotillin 2)
- P2RX4 (purinergic receptor P2X 4)
- DST (dystonin)
- CDCP1 (CUB domain containing protein 1)
- KCNA5 (potassium voltage-gated channel subfamily A member 5)
- P2RX2 (purinergic receptor P2X 2)
- TBC1D4 (TBC1 domain family member 4)
- CLDN6 (claudin 6)
- KCNG1 (potassium voltage-gated channel modifier subfamily G member 1)
- RAB7A (RAB7A, member RAS oncogene family)
- SLC25A18 (solute carrier family 25 member 18)
- RARA (retinoic acid receptor alpha)
- USP1 (ubiquitin specific peptidase 1)
- FTL (ferritin light chain)
- FTH1 (ferritin heavy chain 1)
- ATP2B3 (ATPase plasma membrane Ca2+ transporting 3)
- AQP5 (aquaporin 5)
- CD44 (CD44 molecule (IN blood group))
- CDKN2A (cyclin dependent kinase inhibitor 2A)
- ATP11A (ATPase phospholipid transporting 11A)
- P2RY6 (pyrimidinergic receptor P2Y6)
- COL14A1 (collagen type XIV alpha 1 chain)
- SETD7 (SET domain containing 7, histone lysine methyltransferase)
- ATP2B4 (ATPase plasma membrane Ca2+ transporting 4)
- APC (APC regulator of Wnt signaling pathway)
- FERMT2 (FERM domain containing kindlin 2)
- CALCA (calcitonin related polypeptide alpha)
- BCAM (basal cell adhesion molecule (Lutheran blood group))
- GRIK4 (glutamate ionotropic receptor kainate type subunit 4)
- SPTBN4 (spectrin beta, non-erythrocytic 4)
- SLC2A2 (solute carrier family 2 member 2)
- SLC38A2 (solute carrier family 38 member 2)
- ITGA6 (integrin subunit alpha 6)
- DAG1 (dystroglycan 1)
- P2RX1 (purinergic receptor P2X 1)
- CAV1 (caveolin 1)
- GUCY2C (guanylate cyclase 2C)
- UPK3A (uroplakin 3A)
- C3 (complement C3)
- SLC4A1 (solute carrier family 4 member 1 (Diego blood group))
- NPR1 (natriuretic peptide receptor 1)
- COL17A1 (collagen type XVII alpha 1 chain)
- FOLR1 (folate receptor alpha)
- CHRM2 (cholinergic receptor muscarinic 2)
- CLEC3B (C-type lectin domain family 3 member B)
- SERPINA2 (serpin family A member 2 (gene/pseudogene))
- CD79A (CD79a molecule)
- NT5E (5'-nucleotidase ecto)
- SLC3A1 (solute carrier family 3 member 1)
- RNGTT (RNA guanylyltransferase and 5'-phosphatase)
- AVPR2 (arginine vasopressin receptor 2)
- ITGB1 (integrin subunit beta 1)
- CAV3 (caveolin 3)
- TRPV6 (transient receptor potential cation channel subfamily V member 6)
- SPTBN1 (spectrin beta, non-erythrocytic 1)
- KLK1 (kallikrein 1)
- TRPV5 (transient receptor potential cation channel subfamily V member 5)
- AQP8 (aquaporin 8)
- AQP4 (aquaporin 4)
- AANAT (aralkylamine N-acetyltransferase)
- SERPINB8 (serpin family B member 8)
- ICAM2 (intercellular adhesion molecule 2)
- DMRTA1 (DMRT like family A1)
- KRT13 (keratin 13)
- SLC16A4 (solute carrier family 16 member 4)
- AQP2 (aquaporin 2)
- CDC16 (cell division cycle 16)
- MGAM (maltase-glucoamylase)
- SLC1A5 (solute carrier family 1 member 5)
- JUP (junction plakoglobin)
- CFLAR (CASP8 and FADD like apoptosis regulator)
- CALCR (calcitonin receptor)
- SLC16A3 (solute carrier family 16 member 3)
- PIN1 (peptidylprolyl cis/trans isomerase, NIMA-interacting 1)
- PXN (paxillin)
- SEBOX (SEBOX homeobox)
- ITGB3 (integrin subunit beta 3)

Gene list: basal plasma membrane
The region of the plasma membrane located at the basal end of the cell. Often used in reference to animal polarized epithelial membranes, where the basal membrane is the part attached to the extracellular matrix, or in plant cells, where the basal membrane is defined with respect to the zygotic axis. (Gene Ontology, GO_0009925)
